# cell surface receptor signaling pathway via JAK-STAT

Organism: Gallus gallus
Source: Gene Ontology annotations
Aspect: biological process
Evidence codes: IBA biological aspect of ancestor; IEA electronic annotation

A cell surface receptor signaling pathway in which ligand binding causes the receptor to dimerize, bringing the receptor-associated JAKs into close proximity. The JAKs then phosphorylate and activate each other on tyrosine residues.This leads to the activation of associated STAT protein, causing the STATs to dissociate from the receptor, translocate to the nucleus. The pathway ends with regulation of target gene expression by STAT proteins.

Genes annotated directly: involved in, IBA; IEA (9):
STAT1, STAT4, STAT2, STAT6, JAK2, CLCF1, STAT3, JAK1, JAK3

Genes annotated directly: involved in, IEA (11):
- CTR9 (CTR9 homolog, Paf1/RNA polymerase II complex component)
- ERBB4 (erb-b2 receptor tyrosine kinase 4)
- FGFR3 (fibroblast growth factor receptor 3)
- IFNAR1 (interferon alpha and beta receptor subunit 1)
- IFNL3A (interferon lambda 3)
- IL12B (interleukin 12B)
- IL31RA (interleukin 31 receptor A)
- IL5RA (interleukin 5 receptor subunit alpha)
- IL6ST (interleukin 6 signal transducer)
- SOCS5 (suppressor of cytokine signaling 5)
- TYK2 (tyrosine kinase 2)

Genes annotated directly: involved in, IBA (4):
CNTF, CRCBL, CSF2RB, STAT5A

Identifier: GO:0007259
Synonyms: JAK-STAT signal transduction; receptor signaling pathway via JAK-STAT
Parent terms: is a cell surface receptor signaling pathway via STAT
